Organism: Homo sapiens
Source: Harmonizome dataset GO Biological Process Annotations
Set type: biological process
Association: gene-biological process associations from curated gene annotations
Measurement: association by literature curation

Genes (7):
EXOSC3, EXOSC6, EXOSC5, APOBEC3F, APOBEC3G, EXOSC4, APOBEC3H

Set: dna deamination
The removal of an amino group from a nucleotide base in DNA. An example is the deamination of cytosine to produce uracil. (Gene Ontology, GO_0045006)
Link: http://amigo.geneontology.org/amigo/term/GO:0045006
